Factor: HOXD1 (homeobox D1)
Species: Homo sapiens
Database: GTRD 20.06
Method: at least one ChIP-seq meta-cluster of the factor in the promoter, -1000 to +100 bp from the transcription start site

Bound genes (90):
- ZSWIM8-AS1 (ZSWIM8 antisense RNA 1)
- OXCT1 (3-oxoacid CoA-transferase 1)
- ISCA1 (iron-sulfur cluster assembly 1)
- FRRS1 (ferric chelate reductase 1)
- TBCD (tubulin folding cofactor D)
- BCRP2 (BCR pseudogene 2)
- MIR3914-2 (microRNA 3914-2)
- EMC4 (ER membrane protein complex subunit 4)
- MIR623 (microRNA 623)
- ENSG00000264340
- LIG3 (DNA ligase 3)
- AC007527.2
- MROH1 (maestro heat like repeat family member 1)
- LAMA4 (laminin subunit alpha 4)
- PTBP2 (polypyrimidine tract binding protein 2)
- LOC102724357 (uncharacterized LOC102724357)
- SIAH1 (siah E3 ubiquitin protein ligase 1)
- SEPTIN4-AS1 (SEPTIN4 antisense RNA 1)
- AP1AR (adaptor related protein complex 1 associated regulatory protein)
- MIR4486 (microRNA 4486)
- ENSG00000203397
- APBB3 (amyloid beta precursor protein binding family B member 3)
- TSPO (translocator protein)
- MFAP4 (microfibril associated protein 4)
- SPDYA (speedy/RINGO cell cycle regulator family member A)
- MTND3P16 (MT-ND3 pseudogene 16)
- TLN1 (talin 1)
- DLD (dihydrolipoamide dehydrogenase)
- TRMU (tRNA mitochondrial 2-thiouridylase)
- MIR4527HG (MIR4527 host gene)
- ZRANB3 (zinc finger RANBP2-type containing 3)
- ACAD11 (acyl-CoA dehydrogenase family member 11)
- SDC3 (syndecan 3)
- ENSG00000255727
- LINC02971 (long independently transcribed non-coding RNA 2971)
- UBA5 (ubiquitin like modifier activating enzyme 5)
- DAPL1 (death associated protein like 1)
- Y_RNA
- AL390856.1
- NOD2 (nucleotide binding oligomerization domain containing 2)
- KRT73-AS1 (KRT73 antisense RNA 1)
- ENSG00000274127
- ENSG00000253496
- ENSG00000182621
- SCARF1 (scavenger receptor class F member 1)
- ENSG00000279698
- SMG5 (SMG5 nonsense mediated mRNA decay factor)
- DENND5A (DENN domain containing 5A)
- GLIPR1L2 (GLIPR1 like 2)
- ATG4C (autophagy related 4C cysteine peptidase)
- AKT2 (AKT serine/threonine kinase 2)
- RUSC1-AS1 (RUSC1 antisense RNA 1)
- C2CD5 (C2 calcium dependent domain containing 5)
- PRANCR (progenitor renewal associated non-coding RNA)
- MTCO3P16 (MT-CO3 pseudogene 16)
- CCM2 (CCM2 scaffold protein)
- GPR151 (G protein-coupled receptor 151)
- LANCL2 (LanC like glutathione S-transferase 2)
- ENSG00000231027
- MTND6P11 (MT-ND6 pseudogene 11)
- PSMA4 (proteasome 20S subunit alpha 4)
- SPAG6 (sperm associated antigen 6)
- SPTBN2 (spectrin beta, non-erythrocytic 2)
- NUP93 (nucleoporin 93)
- ENSG00000273903
- RN7SKP8 (RN7SK pseudogene 8)
- SLC11A2 (solute carrier family 11 member 2)
- AC011396.1
- UCP3 (uncoupling protein 3)
- CAMKK1 (calcium/calmodulin dependent protein kinase kinase 1)
- TIAM2 (TIAM Rac1 associated GEF 2)
- NOTCH2P1 (notch 2 pseudogene 1)
- RFC1 (replication factor C subunit 1)
- MIR151A (microRNA 151a)
- IGHV3-16 (immunoglobulin heavy variable 3-16 (non-functional))
- ENSG00000283452
- ATP11B (ATPase phospholipid transporting 11B (putative))
- CD44 (CD44 molecule (IN blood group))
- RN7SKP92 (RN7SK pseudogene 92)
- SP1 (Sp1 transcription factor)
- MYBPHL (myosin binding protein H like)
- PPP1R17 (protein phosphatase 1 regulatory subunit 17)
- NDRG1 (N-myc downstream regulated 1)
- SLC26A9 (solute carrier family 26 member 9)
- DOCK4 (dedicator of cytokinesis 4)
- AL031663.3
- CLIP2 (CAP-Gly domain containing linker protein 2)
- TAS2R13 (taste 2 receptor member 13)
- R3HDM1 (R3H domain containing 1)
- RUSC1 (RUN and SH3 domain containing 1)
